extracellular region (GO:0005576) (part 1 of 2)
Homo sapiens, miEAA, GO Annotations indirect mature

microRNAs (2431):
hsa-miR-548ak, hsa-miR-6511b-5p, hsa-miR-4515, hsa-miR-4257, hsa-let-7d-5p, hsa-miR-126-3p, hsa-miR-3605-5p, hsa-miR-3192-3p, hsa-miR-1236-5p, hsa-miR-7847-3p, hsa-miR-520g-3p, hsa-miR-378c, hsa-miR-4703-3p, hsa-miR-4520-2-3p, hsa-miR-6815-3p, hsa-miR-130b-5p, hsa-miR-373-3p, hsa-miR-548al, hsa-miR-20b-5p, hsa-miR-6763-5p, hsa-miR-4437, hsa-miR-564, hsa-miR-6823-5p, hsa-miR-127-5p, hsa-miR-6781-5p,
hsa-miR-4659b-5p, hsa-miR-1976, hsa-miR-5683, hsa-miR-6510-3p, hsa-miR-4693-3p, hsa-miR-6509-3p, hsa-miR-326, hsa-miR-3974, hsa-miR-6730-3p, hsa-miR-550b-3p, hsa-miR-490-3p, hsa-miR-6718-5p, hsa-miR-154-3p, hsa-miR-122b-3p, hsa-miR-3184-5p, hsa-miR-3713, hsa-miR-4464, hsa-miR-7108-3p, hsa-miR-4715-5p, hsa-miR-6872-5p, hsa-miR-1185-2-3p, hsa-miR-4282, hsa-miR-7114-5p, hsa-miR-6793-3p, hsa-miR-4278,
hsa-miR-4433b-5p, hsa-miR-499a-5p, hsa-miR-4280, hsa-miR-6775-5p, hsa-miR-19b-2-5p, hsa-miR-6864-3p, hsa-miR-5694, hsa-miR-300, hsa-miR-933, hsa-miR-1180-5p, hsa-miR-514a-5p, hsa-miR-5007-3p, hsa-miR-124-5p, hsa-miR-20b-3p, hsa-miR-6845-5p, hsa-miR-6822-3p, hsa-miR-3689b-5p, hsa-miR-3194-5p, hsa-miR-187-3p, hsa-miR-6883-3p, hsa-miR-548e-5p, hsa-miR-3154, hsa-miR-1206, hsa-miR-4749-5p, hsa-miR-6747-3p,
hsa-miR-758-5p, hsa-miR-1262, hsa-miR-4712-3p, hsa-miR-4453, hsa-miR-4646-5p, hsa-miR-6842-5p, hsa-miR-4449, hsa-miR-6790-5p, hsa-miR-378h, hsa-miR-940, hsa-miR-6821-5p, hsa-miR-6827-5p, hsa-miR-6758-5p, hsa-miR-500a-5p, hsa-miR-505-3p, hsa-miR-6810-3p, hsa-miR-411-5p, hsa-miR-7852-3p, hsa-miR-4325, hsa-miR-4523, hsa-miR-3197, hsa-miR-6787-3p, hsa-miR-514b-5p, hsa-miR-1260a, hsa-miR-4731-5p,
hsa-miR-486-3p, hsa-miR-570-5p, hsa-miR-8063, hsa-miR-5572, hsa-miR-6753-3p, hsa-miR-4781-5p, hsa-miR-510-5p, hsa-miR-4455, hsa-miR-520g-5p, hsa-miR-4281, hsa-miR-7974, hsa-miR-518f-5p, hsa-miR-4267, hsa-miR-5586-3p, hsa-miR-4529-5p, hsa-miR-1245b-3p, hsa-miR-449c-5p, hsa-miR-3615, hsa-miR-939-5p, hsa-miR-656-3p, hsa-miR-6512-3p, hsa-miR-3909, hsa-miR-376a-3p, hsa-miR-1271-3p, hsa-miR-3115,
hsa-miR-218-5p, hsa-miR-22-5p, hsa-miR-92a-2-5p, hsa-miR-519b-5p, hsa-miR-450a-2-3p, hsa-miR-3618, hsa-miR-556-5p, hsa-miR-103a-2-5p, hsa-miR-3665, hsa-miR-6888-3p, hsa-miR-576-5p, hsa-miR-555, hsa-miR-24-3p, hsa-miR-7159-3p, hsa-miR-4530, hsa-miR-340-3p, hsa-miR-29a-5p, hsa-miR-622, hsa-miR-212-5p, hsa-miR-218-2-3p, hsa-miR-4761-5p, hsa-miR-765, hsa-miR-1-3p, hsa-miR-6507-3p, hsa-miR-4738-5p,
hsa-miR-146b-3p, hsa-miR-190a-5p, hsa-miR-6871-3p, hsa-miR-100-5p, hsa-miR-4764-3p, hsa-miR-128-2-5p, hsa-miR-541-3p, hsa-miR-3671, hsa-miR-425-5p, hsa-miR-3655, hsa-miR-365b-5p, hsa-miR-379-3p, hsa-miR-539-3p, hsa-miR-30b-5p, hsa-miR-6851-3p, hsa-miR-6734-3p, hsa-miR-655-5p, hsa-miR-4470, hsa-miR-27b-3p, hsa-miR-4999-3p, hsa-miR-6861-5p, hsa-miR-3134, hsa-miR-6721-5p, hsa-miR-4284, hsa-miR-7-1-3p,
hsa-miR-548av-3p, hsa-miR-548e-3p, hsa-miR-302c-3p, hsa-miR-944, hsa-miR-4678, hsa-miR-5009-5p, hsa-miR-519e-5p, hsa-miR-4446-3p, hsa-miR-769-5p, hsa-miR-215-5p, hsa-miR-4716-3p, hsa-miR-125b-2-3p, hsa-miR-6890-5p, hsa-miR-589-3p, hsa-miR-1229-5p, hsa-miR-4502, hsa-miR-20a-5p, hsa-miR-449b-3p, hsa-miR-4749-3p, hsa-miR-2116-3p, hsa-miR-3200-5p, hsa-miR-4668-3p, hsa-miR-378a-3p, hsa-miR-125a-3p, hsa-miR-6777-3p,
hsa-miR-211-5p, hsa-miR-4724-5p, hsa-miR-3169, hsa-miR-1295b-3p, hsa-miR-152-5p, hsa-miR-4422, hsa-miR-18b-3p, hsa-miR-7113-3p, hsa-miR-455-3p, hsa-miR-4768-3p, hsa-miR-4763-3p, hsa-miR-512-3p, hsa-miR-4488, hsa-miR-6756-3p, hsa-miR-4517, hsa-miR-3976, hsa-miR-553, hsa-miR-548am-5p, hsa-miR-2682-5p, hsa-miR-7112-5p, hsa-miR-8059, hsa-miR-3927-3p, hsa-miR-128-1-5p, hsa-miR-6515-3p, hsa-miR-1909-3p,
hsa-miR-1229-3p, hsa-miR-670-5p, hsa-miR-4462, hsa-miR-3942-5p, hsa-miR-4294, hsa-miR-4478, hsa-miR-452-3p, hsa-miR-4524a-5p, hsa-miR-4632-3p, hsa-miR-5590-5p, hsa-miR-4799-3p, hsa-miR-302d-5p, hsa-miR-374b-3p, hsa-miR-140-3p, hsa-miR-382-3p, hsa-miR-619-5p, hsa-miR-6511a-5p, hsa-miR-524-5p, hsa-miR-4770, hsa-miR-6876-5p, hsa-miR-632, hsa-miR-654-3p, hsa-miR-373-5p, hsa-miR-520h, hsa-miR-4697-5p,
hsa-miR-4305, hsa-miR-4775, hsa-miR-1193, hsa-let-7f-2-3p, hsa-miR-6133, hsa-miR-135b-5p, hsa-miR-376b-3p, hsa-miR-495-3p, hsa-miR-4784, hsa-miR-365a-5p, hsa-miR-676-3p, hsa-miR-4466, hsa-miR-1251-3p, hsa-miR-548h-5p, hsa-miR-718, hsa-miR-208b-5p, hsa-miR-3152-5p, hsa-miR-7110-5p, hsa-miR-1256, hsa-miR-2681-5p, hsa-miR-132-3p, hsa-miR-4794, hsa-miR-30c-1-3p, hsa-miR-6501-3p, hsa-miR-588,
hsa-miR-4662a-3p, hsa-miR-151a-5p, hsa-miR-3914, hsa-miR-6848-5p, hsa-miR-3140-5p, hsa-miR-4681, hsa-miR-4300, hsa-miR-1277-3p, hsa-miR-1537-3p, hsa-miR-4662a-5p, hsa-miR-6754-5p, hsa-miR-548m, hsa-miR-4320, hsa-miR-3912-3p, hsa-miR-1248, hsa-miR-4750-5p, hsa-miR-4671-5p, hsa-miR-4766-3p, hsa-miR-217-5p, hsa-miR-4480, hsa-miR-6827-3p, hsa-miR-4793-3p, hsa-miR-381-5p, hsa-miR-5581-5p, hsa-miR-411-3p,
hsa-miR-7158-3p, hsa-miR-23b-3p, hsa-miR-3178, hsa-miR-5580-3p, hsa-miR-4646-3p, hsa-miR-370-3p, hsa-miR-214-3p, hsa-miR-1243, hsa-miR-4524b-3p, hsa-miR-136-5p, hsa-miR-221-5p, hsa-miR-6505-3p, hsa-miR-495-5p, hsa-miR-374a-5p, hsa-miR-2355-3p, hsa-miR-4731-3p, hsa-miR-133a-3p, hsa-miR-4721, hsa-miR-500a-3p, hsa-miR-4797-5p, hsa-miR-6805-3p, hsa-miR-5580-5p, hsa-miR-3611, hsa-miR-1245a, hsa-miR-93-5p,
hsa-miR-3689a-3p, hsa-miR-8066, hsa-miR-4659a-3p, hsa-miR-31-3p, hsa-miR-127-3p, hsa-miR-1244, hsa-miR-548x-5p, hsa-miR-6852-3p, hsa-miR-652-5p, hsa-miR-320b, hsa-miR-27a-5p, hsa-miR-484, hsa-miR-3167, hsa-miR-4531, hsa-miR-603, hsa-miR-644a, hsa-miR-3183, hsa-miR-4529-3p, hsa-miR-6756-5p, hsa-miR-4653-5p, hsa-miR-4525, hsa-miR-449a, hsa-miR-889-5p, hsa-miR-2909, hsa-miR-4796-3p,
hsa-miR-330-3p, hsa-miR-1301-5p, hsa-miR-3187-3p, hsa-miR-3679-3p, hsa-miR-3619-3p, hsa-miR-5093, hsa-miR-522-3p, hsa-miR-3145-3p, hsa-miR-3622a-3p, hsa-miR-635, hsa-miR-19b-1-5p, hsa-miR-548l, hsa-miR-4789-3p, hsa-miR-6811-3p, hsa-miR-7843-5p, hsa-miR-1272, hsa-miR-5688, hsa-miR-6086, hsa-miR-572, hsa-miR-501-5p, hsa-miR-3159, hsa-miR-1199-5p, hsa-miR-383-5p, hsa-miR-4287, hsa-miR-630,
hsa-miR-761, hsa-miR-431-5p, hsa-miR-5590-3p, hsa-miR-1277-5p, hsa-miR-5010-3p, hsa-miR-3921, hsa-miR-3609, hsa-miR-6764-3p, hsa-miR-3683, hsa-miR-574-5p, hsa-miR-3922-3p, hsa-miR-4782-5p, hsa-miR-34b-5p, hsa-miR-527, hsa-miR-3119, hsa-miR-6782-5p, hsa-miR-4635, hsa-miR-5087, hsa-miR-3194-3p, hsa-miR-190b-5p, hsa-miR-3129-3p, hsa-miR-3675-3p, hsa-miR-3616-5p, hsa-miR-345-3p, hsa-miR-5195-3p,
hsa-miR-3124-3p, hsa-miR-2392, hsa-miR-6077, hsa-miR-4632-5p, hsa-miR-379-5p, hsa-miR-568, hsa-miR-4458, hsa-miR-3139, hsa-miR-6806-5p, hsa-miR-205-5p, hsa-miR-1294, hsa-miR-6124, hsa-miR-520f-3p, hsa-miR-4633-3p, hsa-miR-3928-5p, hsa-miR-6866-5p, hsa-miR-744-3p, hsa-miR-6859-3p, hsa-let-7a-3p, hsa-miR-4776-3p, hsa-miR-4650-5p, hsa-miR-4524b-5p, hsa-miR-5585-3p, hsa-miR-487a-5p, hsa-miR-1227-5p,
hsa-miR-4730, hsa-miR-3133, hsa-miR-187-5p, hsa-miR-23c, hsa-miR-6820-3p, hsa-miR-1225-5p, hsa-miR-92a-1-5p, hsa-miR-125b-1-3p, hsa-miR-6728-5p, hsa-miR-3129-5p, hsa-miR-4746-3p, hsa-miR-3913-5p, hsa-miR-7975, hsa-miR-4327, hsa-miR-4660, hsa-miR-3660, hsa-miR-1184, hsa-miR-548az-5p, hsa-miR-4802-5p, hsa-miR-4779, hsa-miR-6838-5p, hsa-miR-559, hsa-miR-542-5p, hsa-miR-4741, hsa-miR-4742-3p,
hsa-miR-2113, hsa-miR-4272, hsa-miR-6787-5p, hsa-miR-4445-3p, hsa-miR-4266, hsa-miR-4685-3p, hsa-miR-491-3p, hsa-miR-323b-3p, hsa-miR-130a-5p, hsa-miR-3672, hsa-miR-488-3p, hsa-miR-155-3p, hsa-miR-223-5p, hsa-miR-6766-5p, hsa-miR-18a-5p, hsa-miR-3200-3p, hsa-miR-330-5p, hsa-miR-4776-5p, hsa-miR-3910, hsa-miR-4527, hsa-miR-106b-3p, hsa-miR-6716-3p, hsa-miR-8054, hsa-miR-4756-3p, hsa-miR-4716-5p,
hsa-let-7a-2-3p, hsa-miR-6761-3p, hsa-miR-4482-3p, hsa-miR-8081, hsa-miR-371b-3p, hsa-miR-6858-5p, hsa-miR-3529-3p, hsa-miR-6803-5p, hsa-miR-449b-5p, hsa-miR-4304, hsa-miR-26a-1-3p, hsa-miR-134-5p, hsa-miR-937-5p, hsa-miR-4797-3p, hsa-miR-4672, hsa-miR-204-5p, hsa-miR-302a-3p, hsa-miR-6768-5p, hsa-miR-193a-5p, hsa-miR-3127-3p, hsa-miR-4644, hsa-miR-4774-3p, hsa-miR-5584-3p, hsa-miR-4795-5p, hsa-miR-380-5p,
hsa-miR-33b-3p, hsa-miR-3689d, hsa-miR-5702, hsa-miR-6791-5p, hsa-miR-5588-3p, hsa-miR-6079, hsa-miR-505-5p, hsa-miR-4473, hsa-miR-6501-5p, hsa-miR-6783-5p, hsa-miR-497-5p, hsa-miR-6076, hsa-miR-135b-3p, hsa-miR-6746-3p, hsa-miR-3689f, hsa-miR-3940-3p, hsa-miR-6836-5p, hsa-miR-1321, hsa-miR-200b-3p, hsa-miR-4781-3p, hsa-miR-4519, hsa-miR-222-5p, hsa-miR-874-5p, hsa-miR-4714-5p, hsa-miR-4768-5p,
hsa-miR-503-3p, hsa-miR-5193, hsa-miR-6883-5p, hsa-miR-378d, hsa-miR-6801-5p, hsa-miR-371a-3p, hsa-miR-3193, hsa-miR-146a-3p, hsa-miR-3188, hsa-miR-1224-3p, hsa-miR-520a-3p, hsa-miR-491-5p, hsa-miR-891a-3p, hsa-miR-4683, hsa-miR-548o-5p, hsa-miR-6826-5p, hsa-miR-610, hsa-miR-5189-3p, hsa-miR-4487, hsa-miR-4302, hsa-miR-2053, hsa-miR-155-5p, hsa-miR-6503-5p, hsa-miR-3157-5p, hsa-miR-1251-5p,
hsa-miR-6891-5p, hsa-miR-200c-3p, hsa-miR-186-5p, hsa-miR-4736, hsa-miR-451a, hsa-miR-3662, hsa-miR-515-5p, hsa-miR-6882-3p, hsa-miR-1203, hsa-miR-511-5p, hsa-miR-198, hsa-miR-1273h-5p, hsa-miR-100-3p, hsa-miR-1910-5p, hsa-miR-30e-5p, hsa-miR-548a-3p, hsa-miR-4760-5p, hsa-miR-346, hsa-miR-383-3p, hsa-miR-15b-5p, hsa-miR-616-3p, hsa-miR-3162-5p, hsa-miR-624-5p, hsa-miR-3658, hsa-miR-4496,
hsa-miR-3201, hsa-miR-3065-5p, hsa-miR-4264, hsa-miR-544b, hsa-miR-6743-5p, hsa-miR-1185-5p, hsa-miR-518d-5p, hsa-miR-936, hsa-miR-208a-3p, hsa-miR-129-1-3p, hsa-miR-640, hsa-miR-4297, hsa-miR-4783-5p, hsa-miR-146a-5p, hsa-miR-548ar-5p, hsa-miR-6742-3p, hsa-miR-302b-3p, hsa-miR-4651, hsa-miR-4674, hsa-miR-6073, hsa-miR-1827, hsa-miR-34a-5p, hsa-miR-6869-5p, hsa-miR-335-5p, hsa-miR-1343-5p,
hsa-miR-149-3p, hsa-miR-194-3p, hsa-miR-6165, hsa-miR-6874-5p, hsa-miR-331-3p, hsa-miR-4699-3p, hsa-miR-27b-5p, hsa-miR-6726-5p, hsa-miR-1911-5p, hsa-miR-6742-5p, hsa-miR-3198, hsa-miR-4522, hsa-miR-301a-3p, hsa-miR-6848-3p, hsa-miR-6879-5p, hsa-miR-599, hsa-miR-520c-5p, hsa-miR-367-3p, hsa-miR-301b-3p, hsa-miR-4251, hsa-miR-3135b, hsa-miR-190a-3p, hsa-miR-6867-5p, hsa-miR-3652, hsa-miR-6769b-3p,
hsa-miR-1253, hsa-miR-320e, hsa-miR-6821-3p, hsa-miR-4276, hsa-miR-6842-3p, hsa-miR-340-5p, hsa-miR-4701-5p, hsa-miR-6894-3p, hsa-miR-4260, hsa-miR-5189-5p, hsa-miR-6508-5p, hsa-miR-3130-5p, hsa-miR-4709-5p, hsa-miR-4633-5p, hsa-miR-6824-5p, hsa-miR-7973, hsa-miR-3924, hsa-miR-590-5p, hsa-miR-4758-3p, hsa-miR-4743-3p, hsa-miR-6867-3p, hsa-miR-6869-3p, hsa-miR-4446-5p, hsa-miR-6759-3p, hsa-miR-4265,
hsa-miR-6824-3p, hsa-miR-139-5p, hsa-miR-4490, hsa-miR-1266-3p, hsa-miR-6781-3p, hsa-miR-4314, hsa-miR-888-5p, hsa-miR-4655-5p, hsa-miR-1305, hsa-miR-4691-3p, hsa-miR-6831-3p, hsa-miR-4424, hsa-miR-331-5p, hsa-miR-668-5p, hsa-miR-5004-5p, hsa-miR-1587, hsa-miR-4786-5p, hsa-miR-6720-5p, hsa-miR-6832-5p, hsa-miR-4769-3p, hsa-miR-8065, hsa-miR-4521, hsa-miR-5100, hsa-miR-4693-5p, hsa-miR-4312,
hsa-miR-3650, hsa-miR-6786-5p, hsa-miR-222-3p, hsa-miR-3199, hsa-miR-3130-3p, hsa-miR-3940-5p, hsa-miR-7705, hsa-miR-3939, hsa-miR-939-3p, hsa-miR-4252, hsa-miR-1270, hsa-miR-342-3p, hsa-miR-3663-3p, hsa-miR-3176, hsa-miR-548ab, hsa-miR-488-5p, hsa-miR-15b-3p, hsa-miR-363-3p, hsa-miR-5002-3p, hsa-miR-151b, hsa-miR-3182, hsa-miR-6839-5p, hsa-miR-3606-5p, hsa-miR-22-3p, hsa-miR-216b-3p,
hsa-miR-4270, hsa-miR-4313, hsa-miR-4685-5p, hsa-miR-6761-5p, hsa-miR-6069, hsa-miR-4774-5p, hsa-miR-3663-5p, hsa-miR-6807-3p, hsa-miR-548at-3p, hsa-miR-30d-5p, hsa-miR-6890-3p, hsa-miR-1237-5p, hsa-miR-211-3p, hsa-miR-7107-3p, hsa-miR-545-5p, hsa-miR-6751-3p, hsa-miR-7106-3p, hsa-miR-6804-5p, hsa-miR-922, hsa-miR-3170, hsa-miR-10b-3p, hsa-miR-4740-5p, hsa-miR-423-3p, hsa-miR-3191-5p, hsa-miR-3116,
hsa-miR-659-3p, hsa-miR-5681a, hsa-miR-7843-3p, hsa-miR-7155-3p, hsa-miR-6884-5p, hsa-miR-4717-3p, hsa-miR-5706, hsa-miR-6746-5p, hsa-miR-7702, hsa-miR-1972, hsa-miR-125a-5p, hsa-miR-23a-3p, hsa-miR-4739, hsa-miR-4682, hsa-miR-5008-5p, hsa-miR-4326, hsa-miR-18a-3p, hsa-miR-4709-3p, hsa-miR-328-3p, hsa-miR-1275, hsa-miR-4492, hsa-miR-483-3p, hsa-miR-7150, hsa-miR-636, hsa-miR-4711-5p,
hsa-miR-4661-5p, hsa-miR-4295, hsa-miR-548d-5p, hsa-miR-3925-5p, hsa-miR-767-3p, hsa-miR-4484, hsa-miR-4436b-5p, hsa-miR-4482-5p, hsa-miR-4687-5p, hsa-miR-3928-3p, hsa-miR-4463, hsa-miR-4752, hsa-miR-496, hsa-miR-210-5p, hsa-miR-642b-5p, hsa-miR-4448, hsa-miR-5682, hsa-miR-1273c, hsa-miR-1301-3p, hsa-miR-374c-3p, hsa-miR-4700-5p, hsa-let-7b-5p, hsa-miR-6739-3p, hsa-miR-302c-5p, hsa-miR-96-5p,
hsa-miR-6880-3p, hsa-miR-577, hsa-miR-661, hsa-miR-6819-5p, hsa-miR-520c-3p, hsa-miR-323a-5p, hsa-miR-5703, hsa-miR-5004-3p, hsa-miR-548c-3p, hsa-miR-3121-5p, hsa-miR-26a-2-3p, hsa-miR-4423-5p, hsa-miR-3140-3p, hsa-miR-3155a, hsa-miR-4747-3p, hsa-miR-6125, hsa-miR-26b-3p, hsa-miR-1199-3p, hsa-miR-195-5p, hsa-miR-513a-3p, hsa-miR-335-3p, hsa-miR-8058, hsa-miR-4508, hsa-miR-586, hsa-miR-1207-3p,
hsa-miR-6829-5p, hsa-miR-7152-3p, hsa-miR-4684-3p, hsa-miR-1287-5p, hsa-miR-4427, hsa-miR-938, hsa-miR-662, hsa-miR-5739, hsa-miR-873-5p, hsa-miR-8056, hsa-miR-873-3p, hsa-miR-7853-5p, hsa-miR-4477b, hsa-miR-1290, hsa-miR-196b-3p, hsa-miR-429, hsa-miR-4268, hsa-miR-1224-5p, hsa-miR-4799-5p, hsa-miR-3680-3p, hsa-miR-376a-5p, hsa-miR-329-3p, hsa-miR-6729-3p, hsa-miR-6876-3p, hsa-miR-4715-3p,
hsa-miR-6813-5p, hsa-miR-548am-3p, hsa-miR-551b-5p, hsa-miR-520b-3p, hsa-miR-5196-5p, hsa-miR-6893-5p, hsa-miR-224-5p, hsa-miR-4733-3p, hsa-miR-2276-5p, hsa-miR-4720-5p, hsa-miR-4795-3p, hsa-miR-766-3p, hsa-miR-219a-2-3p, hsa-miR-4732-5p, hsa-miR-6773-3p, hsa-miR-7111-5p, hsa-miR-4728-3p, hsa-miR-4290, hsa-miR-1204, hsa-miR-889-3p, hsa-miR-4762-3p, hsa-miR-181a-2-3p, hsa-miR-585-3p, hsa-miR-6741-5p, hsa-miR-376b-5p,
hsa-miR-7155-5p, hsa-miR-6782-3p, hsa-miR-3156-3p, hsa-miR-3151-3p, hsa-miR-562, hsa-miR-6072, hsa-miR-3973, hsa-miR-548au-5p, hsa-miR-6817-3p, hsa-miR-1283, hsa-miR-150-5p, hsa-miR-374a-3p, hsa-miR-6757-5p, hsa-miR-3907, hsa-miR-6732-5p, hsa-miR-3935, hsa-miR-6780a-3p, hsa-miR-592, hsa-miR-6727-3p, hsa-miR-4650-3p, hsa-miR-628-3p, hsa-miR-554, hsa-miR-3925-3p, hsa-miR-5685, hsa-miR-4745-5p,
hsa-miR-6885-5p, hsa-miR-4472, hsa-miR-6751-5p, hsa-miR-30c-5p, hsa-miR-205-3p, hsa-miR-7977, hsa-miR-6854-3p, hsa-miR-6499-5p, hsa-miR-4296, hsa-miR-133b, hsa-miR-5196-3p, hsa-miR-4772-5p, hsa-miR-1234-3p, hsa-miR-6509-5p, hsa-miR-4286, hsa-miR-3975, hsa-miR-892c-5p, hsa-miR-6080, hsa-miR-182-3p, hsa-miR-6500-5p, hsa-miR-3934-3p, hsa-miR-148b-5p, hsa-miR-3681-3p, hsa-miR-521, hsa-miR-8073,
hsa-miR-6516-5p, hsa-miR-1306-5p, hsa-miR-671-3p, hsa-miR-6834-3p, hsa-miR-4511, hsa-miR-4663, hsa-miR-1269b, hsa-miR-1914-5p, hsa-miR-3972, hsa-miR-6875-3p, hsa-miR-4454, hsa-miR-519d-5p, hsa-miR-4637, hsa-miR-4726-3p, hsa-miR-1236-3p, hsa-miR-2115-3p, hsa-miR-6727-5p, hsa-miR-4438, hsa-miR-4705, hsa-miR-548ao-3p, hsa-miR-4735-3p, hsa-miR-6760-5p, hsa-miR-4436a, hsa-miR-1233-3p, hsa-miR-208a-5p,
hsa-miR-380-3p, hsa-miR-2054, hsa-miR-324-3p, hsa-miR-3675-5p, hsa-miR-1296-5p, hsa-miR-4723-5p, hsa-miR-3148, hsa-miR-8083, hsa-miR-193b-5p, hsa-miR-143-3p, hsa-miR-4659a-5p, hsa-miR-6795-5p, hsa-miR-4652-3p, hsa-miR-7109-5p, hsa-miR-98-3p, hsa-miR-191-3p, hsa-miR-579-3p, hsa-miR-6799-5p, hsa-miR-4676-3p, hsa-miR-2681-3p, hsa-miR-548b-5p, hsa-miR-4283, hsa-miR-548ac, hsa-miR-6772-3p, hsa-miR-4762-5p,
hsa-miR-384, hsa-miR-6747-5p, hsa-miR-3944-3p, hsa-miR-7162-3p, hsa-miR-6780a-5p, hsa-miR-653-5p, hsa-miR-548ap-3p, hsa-miR-3922-5p, hsa-miR-3679-5p, hsa-miR-3942-3p, hsa-miR-1255b-5p, hsa-miR-5092, hsa-miR-4689, hsa-miR-6887-5p, hsa-miR-3127-5p, hsa-miR-676-5p, hsa-miR-4263, hsa-miR-219b-5p, hsa-miR-5010-5p, hsa-miR-1915-5p, hsa-miR-3919, hsa-miR-3174, hsa-miR-1303, hsa-miR-191-5p, hsa-miR-370-5p,
hsa-miR-6828-3p, hsa-miR-6784-3p, hsa-miR-500b-3p, hsa-miR-219b-3p, hsa-miR-626, hsa-miR-520f-5p, hsa-miR-5003-5p, hsa-miR-708-3p, hsa-miR-18b-5p, hsa-miR-4538, hsa-miR-214-5p, hsa-miR-887-5p, hsa-miR-455-5p, hsa-miR-4780, hsa-miR-103a-3p, hsa-miR-1268a, hsa-miR-29b-2-5p, hsa-miR-758-3p, hsa-miR-6878-5p, hsa-miR-1265, hsa-miR-1205, hsa-miR-4324, hsa-miR-223-3p, hsa-miR-6731-5p, hsa-miR-6786-3p,
hsa-miR-4299, hsa-miR-4509, hsa-miR-4512, hsa-miR-4317, hsa-miR-1261, hsa-miR-6792-3p, hsa-miR-631, hsa-miR-133a-5p, hsa-miR-4740-3p, hsa-miR-6754-3p, hsa-miR-4706, hsa-miR-3680-5p, hsa-miR-615-5p, hsa-miR-6812-3p, hsa-miR-1299, hsa-miR-616-5p, hsa-miR-106a-5p, hsa-miR-548i, hsa-miR-1307-3p, hsa-miR-1197, hsa-miR-4680-5p, hsa-miR-3158-5p, hsa-miR-34b-3p, hsa-miR-140-5p, hsa-miR-299-5p,
hsa-miR-671-5p, hsa-miR-3613-5p, hsa-miR-4664-3p, hsa-miR-548n, hsa-miR-7856-5p, hsa-miR-6733-5p, hsa-miR-3978, hsa-miR-3158-3p, hsa-miR-148a-3p, hsa-miR-3667-5p, hsa-miR-4777-5p, hsa-miR-668-3p, hsa-miR-548ay-3p, hsa-miR-4450, hsa-miR-548t-5p, hsa-miR-5002-5p, hsa-miR-6779-3p, hsa-miR-5007-5p, hsa-miR-4534, hsa-miR-4694-3p, hsa-miR-6775-3p, hsa-miR-595, hsa-miR-122b-5p, hsa-miR-378b, hsa-miR-3938,
hsa-miR-141-5p, hsa-miR-153-3p, hsa-miR-29b-1-5p, hsa-miR-4670-3p, hsa-miR-4510, hsa-miR-6861-3p, hsa-miR-4520-3p, hsa-miR-3173-3p, hsa-miR-297, hsa-miR-3161, hsa-miR-4253, hsa-miR-3682-5p, hsa-miR-548ba, hsa-miR-4778-5p, hsa-miR-302d-3p, hsa-miR-542-3p, hsa-miR-3923, hsa-miR-1268b, hsa-miR-6762-3p, hsa-miR-31-5p, hsa-miR-548bb-5p, hsa-miR-1260b, hsa-miR-5001-5p, hsa-miR-1285-3p, hsa-miR-4766-5p,
hsa-miR-548w, hsa-miR-144-3p, hsa-miR-6516-3p, hsa-miR-5587-5p, hsa-miR-30b-3p, hsa-miR-202-3p, hsa-miR-1269a, hsa-miR-664a-5p, hsa-miR-203b-5p, hsa-miR-1285-5p, hsa-miR-582-3p, hsa-miR-4641, hsa-miR-4694-5p, hsa-miR-499b-5p, hsa-miR-4465, hsa-miR-4269, hsa-miR-4698, hsa-miR-6889-3p, hsa-miR-6881-5p, hsa-miR-4789-5p, hsa-miR-589-5p, hsa-miR-5699-3p, hsa-miR-1295b-5p, hsa-miR-181c-5p, hsa-miR-8064,
hsa-miR-448, hsa-miR-296-3p, hsa-miR-6128, hsa-miR-8055, hsa-miR-4430, hsa-miR-4767, hsa-miR-3529-5p, hsa-miR-6736-5p, hsa-miR-637, hsa-miR-6835-3p, hsa-miR-6873-3p, hsa-miR-4782-3p, hsa-miR-4791, hsa-miR-664b-3p, hsa-miR-9-5p, hsa-miR-5194, hsa-miR-17-5p, hsa-miR-15a-5p, hsa-miR-877-5p, hsa-miR-3064-5p, hsa-miR-6514-5p, hsa-miR-215-3p, hsa-miR-4292, hsa-miR-5589-3p, hsa-miR-3120-5p,
hsa-miR-103b, hsa-miR-578, hsa-miR-493-5p, hsa-miR-153-5p, hsa-miR-1537-5p, hsa-miR-4761-3p, hsa-miR-642a-5p, hsa-miR-5582-5p, hsa-miR-573, hsa-miR-8069, hsa-miR-6850-3p, hsa-miR-587, hsa-miR-567, hsa-miR-374b-5p, hsa-miR-4262, hsa-miR-320d, hsa-miR-6089, hsa-miR-1281, hsa-miR-541-5p, hsa-miR-6740-5p, hsa-miR-15a-3p, hsa-miR-597-3p, hsa-miR-7159-5p, hsa-miR-195-3p, hsa-miR-657,
hsa-miR-943, hsa-miR-6822-5p, hsa-miR-516a-5p, hsa-miR-3661, hsa-miR-6878-3p, hsa-miR-3937, hsa-miR-6745, hsa-miR-4751, hsa-miR-941, hsa-miR-548at-5p, hsa-miR-4499, hsa-miR-6865-5p, hsa-miR-2116-5p, hsa-miR-93-3p, hsa-miR-8057, hsa-miR-6730-5p, hsa-miR-16-2-3p, hsa-miR-1183, hsa-miR-6845-3p, hsa-miR-5689, hsa-miR-6752-3p, hsa-miR-744-5p, hsa-miR-3136-3p, hsa-miR-3688-3p, hsa-miR-2276-3p,
hsa-miR-30d-3p, hsa-miR-590-3p, hsa-miR-1304-5p, hsa-miR-4664-5p, hsa-miR-6892-3p, hsa-miR-6893-3p, hsa-miR-4733-5p, hsa-miR-142-5p, hsa-miR-424-5p, hsa-miR-620, hsa-miR-6888-5p, hsa-miR-558, hsa-miR-8085, hsa-miR-3186-5p, hsa-miR-3927-5p, hsa-miR-6129, hsa-miR-5681b, hsa-miR-4756-5p, hsa-miR-365b-3p, hsa-miR-6844, hsa-miR-3689e, hsa-miR-33a-5p, hsa-miR-4787-5p, hsa-miR-219a-1-3p, hsa-miR-185-5p,
hsa-miR-6769a-3p, hsa-miR-3613-3p, hsa-miR-6511a-3p, hsa-let-7g-3p, hsa-miR-4467, hsa-miR-5584-5p, hsa-miR-6866-3p, hsa-miR-1249-5p, hsa-miR-4439, hsa-miR-1245b-5p, hsa-miR-365a-3p, hsa-miR-561-3p, hsa-miR-6793-5p, hsa-miR-200a-3p, hsa-miR-569, hsa-miR-7154-5p, hsa-miR-548ai, hsa-miR-6722-3p, hsa-miR-3977, hsa-miR-6715b-3p, hsa-miR-6868-5p, hsa-miR-4688, hsa-miR-3180-5p, hsa-miR-509-5p, hsa-miR-5088-5p
